Activated T cell, Colon, Colon Cancer
Mus musculus, CellMarker 2.0

Cell Ontology: CL:0000084
Papers: BCL9 regulates CD226 and CD96 checkpoints in CD8 T cells to improve PD-1 response in cancer +. Signal transduction and targeted therapy 2021 (PMID 34417435)
Tissue: Colon
Condition: Colon Cancer

Marker genes (5):
- Kbtbd11 (kelch repeat and BTB (POZ) domain containing 11): experiment (PMID 34417435)
- Il2ra (interleukin 2 receptor, alpha chain): experiment (PMID 34417435)
- Cd44 (CD44 antigen): experiment (PMID 34417435)
- Grap2 (GRB2-related adaptor protein 2): experiment (PMID 34417435)
- Cd69 (CD69 antigen): experiment (PMID 34417435)
